Organism: Homo sapiens
Source: ChEA3, ENCODE ChIP-seq library
Content: genes bound by the factor in one ENCODE ChIP-seq experiment

Putative targets (2397):
A1BG, A1CF, A2M, AADAT, AASS, AATF, ABAT, ABCA6, ABCB4, ABCB6, ABCC11, ABCC2, ABCC3, ABCC6, ABCC6P1, ABCC6P2, ABCD3, ABCD4, ABCF2, ABCF3, ABCG5, ABCG8, ABHD17B, ABI2, ABLIM1,
ACADM, ACAP3, ACAT2, ACO1, ACOT1, ACOT13, ACOT2, ACOX1, ACOX2, ACP2, ACP4, ACSL3, ACSL5, ACSS2, ACTN4, ACTR3, ACTR3C, ACTR6, ACVR2A, ACVR2B, ACY1, ACY3, ADA, ADAM17, ADAMTS6,
ADD3, ADGRA1, ADGRA3, ADGRD1, ADGRF3, ADH4, ADH6, ADI1, ADORA2B, ADRM1, AFG2A, AFMID, AGAP3, AGFG2, AGMAT, AGMO, AGPAT1, AGPAT3, AGPS, AGRN, AGT, AGTRAP, AGXT, AHCY, AHNAK,
AHSA2P, AHSG, AIFM2, AIG1, AJUBA, AK3, AKAP1, AKAP7, AKR1C3, AKR1C4, AKT1, AKT2, AKTIP, ALDH1L1, ALDH3A2, ALDH5A1, ALDH6A1, ALDOA, ALG11, ALG14, ALKBH7, ALMS1, AMACR, AMBP, AMN,
AMOTL2, AMPD2, AMT, AMZ1, ANKHD1, ANKHD1-EIF4EBP3, ANKRD26, ANKRD37, ANKRD40CL, ANKRD63, ANKS4B, ANPEP, ANTXR2, ANXA6, ANXA9, AOX1, AP1AR, AP1B1, AP2A2, AP3M2, AP4S1, AP5M1, AP5Z1, APOA1, APOA2,
APOA4, APOA5, APOB, APOBEC1, APOC1P1, APOC2, APOC3, APOE, APOF, APOH, APOL1, APOM, AQP11, ARB2A, ARF6, ARFGEF2, ARFRP1, ARG1, ARHGAP1, ARHGEF1, ARHGEF10L, ARHGEF16, ARID1A, ARID3A, ARL2BP,
ARL4A, ARL5A, ARL6IP6, ARMC1, ARMC5, ARSB, ARSF, ART4, ART5, AS3MT, ASAH1, ASB13, ASB6, ASB7, ASB9, ASB9P1, ASF1B, ASGR1, ASGR2, ASH2L, ASIC4, ASL, ASPDH, ASTE1, ASXL1,
ATG16L1, ATG4B, ATG5, ATL2, ATP11A, ATP1B1, ATP5IF1, ATP5MC3, ATP5ME, ATP5MF, ATP5MF-PTCD1, ATP6V0D1, ATP6V1B1, ATP7B, ATRN, ATXN1, ATXN2, ATXN7L1, ATXN7L3, AUP1, AURKA, AURKB, AVEN, AVIL, AVPI1,
AXIN2, AZGP1, B3GNT2, B4GALT1, B4GALT2, B4GALT4, BAAT, BABAM2, BAHD1, BAIAP2L2, BANP, BAP1, BARD1, BAZ1B, BBC3, BBS1, BCAP29, BCAP31, BCAS1, BCL2L1, BCL2L11, BCL2L2, BCL2L2-PABPN1, BCL3, BCL6,
BCL9L, BDH1, BET1, BHLHA15, BHLHE40, BIRC2, BLCAP, BLOC1S5, BLOC1S5-TXNDC5, BLTP3B, BMF, BMP2K, BNIP3, BOLA1, BPHL, BPIFB2, BRCA1, BRD9, BRIP1, BRPF3, BTBD19, BYSL, C1GALT1, C2CD2L, C3,
C4BPB, C8A, C8B, C8G, CA5A, CALM1, CALM2, CALM3, CALML4, CAMK1, CAMK2N1, CAMKK2, CAMSAP3, CAND1, CAPG, CAPN11, CAPS2, CARD10, CARF, CARHSP1, CARMN, CASD1, CASKIN2, CASS4, CAT,
CBLC, CBX7, CBX8, CBY3, CCDC107, CCDC142, CCDC146, CCDC148, CCDC163, CCDC25, CCDC34, CCDC42, CCDC43, CCDC50, CCDC68, CCDC71, CCDC88A, CCDC90B, CCDC92, CCDC93, CCL15, CCL16, CCL20, CCN2, CCND1,
CCNL1, CCNL2, CCNT2, CCR1, CD14, CD2BP2, CD46, CD68, CD99P1, CDC14A, CDC25A, CDC34, CDC42BPA, CDC42EP4, CDH16, CDHR5, CDK10, CDK11A, CDK11B, CDK5R2, CDKN1B, CDKN2AIP, CDS2, CDT1, CEACAM18,
CEACAM20, CEBPA, CEBPB, CENPS, CENPS-CORT, CEP170B, CEP43, CEP57L1, CEP68, CEP85, CERS4, CES1, CES2, CFAP97, CFHR4, CFI, CFLAR, CGN, CGNL1, CHCHD5, CHD9, CHDH, CHMP1A, CHMP4B, CHMP6,
CHPF, CHPT1, CHRAC1, CHRD, CHRNA2, CHRNA4, CHST13, CIAO1, CIAO2B, CIAO3, CIAPIN1, CIB1, CIMAP1B, CISD1, CISD3, CISH, CITED2, CKS1B, CLASP1, CLCN2, CLCN6, CLDN15, CLDN19, CLDN23, CLDN4,
CLDN7, CLIC4, CLN8, CLPX, CLSPN, CLSTN3, CLUH, CLUHP3, CLYBL, CMC1, CMPK1, CMTM6, CMTM7, CMTM8, CMTR1, CMTR2, CNNM2, CNNM3, CNOT1, CNOT9, CNPPD1, CNTNAP1, COA4, COBL, COG7,
COL27A1, COPS4, COPS7B, COQ2, COQ6, COQ7, COQ8B, COQ9, CORO1C, CORO2A, COX15, COX17, COX19, COX20, COX5A, CPB2, CPEB3, CPN1, CPN2, CPNE8, CPOX, CPPED1, CPQ, CPT2, CRADD,
CRAT, CRCP, CREB3L3, CREBL2, CRK, CRLF1, CRYBB2P1, CRYBG1, CRYGC, CSK, CSNK1A1, CSRNP1, CST3, CST5, CSTF1, CTDP1, CTDSP1, CTDSP2, CTNNB1, CTNS, CTSA, CTSO, CUEDC2, CUL1, CUL2,
CUTC, CX3CL1, CXADR, CXCL17, CXCL2, CXCR3, CXCR5, CXXC4, CYB5A, CYB5B, CYB5R3, CYB5R5, CYCS, CYLD, CYP17A1, CYP1A1, CYP20A1, CYP27A1, CYP3A43, CYP46A1, CYP4A11, CYP4F11, CYP4F12, CYP4F2, CYP4F3,
CYP7A1, CYP8B1, DAGLB, DAO, DAP, DCAF11, DCAF17, DCAF6, DCBLD1, DCDC1, DCLRE1C, DCTN5, DCTN6, DDAH2, DDB1, DDC, DDI2, DDIT3, DDIT4, DDX18, DDX19A, DDX19B, DDX28, DDX54, DDX56,
DDX60L, DECR1, DECR2, DENND1A, DENND1C, DENND5B, DENR, DGAT1, DGKG, DHCR24, DHFR, DHRS1, DHRS3, DHRS7B, DHX35, DIAPH1, DICER1, DICER1-AS1, DIP2B, DKK1, DLEU2, DLG1, DLX2, DMTN, DMXL1,
DNAJA2, DNAJA3, DNAJB3P, DNAJC14, DNAJC15, DNAJC22, DNAJC9, DNMBP-AS1, DNMT3A, DNPEP, DNTTIP1, DOC2GP, DOCK7, DOK7, DONSON, DPP4, DPP8, DPP9, DPPA4, DQX1, DRAP1, DRG2, DSC2, DSP, DTL,
DUS1L, DUS2, DUSP1, DUSP11, DUSP15, DUSP16, DUSP6, DUSP8, DUSP9, DVL3, DXO, DYNLT4, EBP, ECE1, ECHDC2, ECI1, ECI2, ECSIT, EDEM1, EEF1B2, EEF2K, EEFSEC, EEIG2, EFNA1, EFNA2,
EGLN1, EGLN2, EGOT, EHBP1, EHHADH, EIF1, EIF2B4, EIF3A, EIF4EBP3, EIF4G1, EIF5, EIF6, EIPR1, ELF3, ELK4, ELL, ELMO2, ELOVL2, ELP2, EML6, EMX1, ENC1, ENGASE, ENKUR, ENOPH1,
ENPP3, ENPP7, ENTPD2, ENTPD8, ENY2, EPAS1, EPB41L2, EPB41L5, EPHX2, EPM2A, EPO, EPS15, EPS8, EPS8L2, EPS8L3, ERBB2, ERBB3, ERCC5, ERF, ERGIC1, ERI2, ERP44, ERRFI1, ESCO1, ESCO2,
ESRP2, ESRRA, ETFA, ETFB, ETFDH, ETNPPL, ETV4, ETV5, EXOC3L4, EXOC5, EZH1, F10, F11, F12, F13B, F2, F7, FAABTP, FABP1, FADS2, FADS6, FAH, FAHD1, FAHD2A, FAM117B,
FAM161B, FAM168A, FAM168B, FAM169A, FAM20A, FAM20B, FAM20C, FAM3C, FAM47E-STBD1, FAM86C1P, FANCC, FANCF, FANCL, FARS2, FASTKD1, FAT4, FBLN1, FBRSL1, FBXL12, FBXO17, FBXO33, FBXO36, FBXO44, FBXW5, FBXW7,
FCGRT, FCHO2, FCMR, FDX1, FEM1C, FERMT2, FES, FGA, FGF20, FGFR4, FGL1, FHIT, FIGN, FITM2, FKBP10, FKBP15, FLVCR2, FNDC4, FNIP1, FOSL2, FOXA1, FOXA2, FOXD2, FOXJ3, FOXN2,
FOXQ1, FOXRED2, FRS3, FTCD, FTCDNL1, FTL, FTO, FUCA2, FUT5, FUT6, FXYD1, FZD5, G6PC1, GAB1, GAB2, GABRA2, GADD45A, GAL3ST1, GAL3ST2, GALE, GALK1, GALM, GALNT2, GALT, GAMT,
GANAB, GANC, GAPDH, GATA4, GCC2, GCHFR, GCKR, GCLC, GCSH, GDF10, GDF15, GDF7, GDI2, GFER, GFI1B, GFM1, GGCX, GGNBP2, GGT6, GHRL, GIN1, GIPC2, GLG1, GLO1, GLRX,
GLTPD2, GLYATL1, GLYCTK, GMEB1, GMNN, GMPPA, GMPR2, GNA11, GNB1L, GNG4, GNG5, GNRH2, GNS, GOLGA2, GOLGA4, GOLPH3, GOLT1A, GPALPP1, GPATCH8, GPCPD1, GPD1, GPHA2, GPR107, GPR108, GPR119,
GPR160, GPR17, GPR35, GPT, GPT2, GPX4, GPX7, GRB7, GREB1, GRHL1, GRK2, GRK3, GRK5, GRTP1, GRWD1, GSDMD, GSDME, GSE1, GSPT1, GSS, GSTCD, GSTK1, GSTM4, GSTO1, GSTT1,
GTF2H1, GTF2IRD1, GTF3C2, GTF3C3, GUCY2D, GXYLT1, GYG2, H4C3, H4C5, H4C8, H6PD, HAAO, HACD2, HADHA, HADHB, HAGH, HAL, HBP1, HBS1L, HCG25, HDAC4, HDAC7, HDDC2, HDHD3, HEATR5A,
HEBP2, HECTD1, HELZ, HELZ2, HEPACAM, HERPUD1, HES1, HEXIM2, HEY2, HGD, HINT2, HIPK1, HIPK2, HIRA, HIVEP1, HJV, HLF, HMBOX1, HMGCL, HMGCS1, HNF1A, HNMT, HNRNPD, HNRNPDL, HNRNPH1,
HNRNPR, HOXA4, HOXD11, HP, HPCAL1, HPN, HPR, HPS1, HPS4, HPS5, HPX, HRCT1, HRG, HS1BP3, HSD11B2, HSD17B11, HSD17B4, HSP90AB1, HSPA2, HSPD1, HSPE1, HSPE1-MOB4, HTR1E, HTR3B, HTRA2,
HTT, HTT-AS, HUS1, HYAL2, IBTK, ICE1, ID1, IDH1, IFFO1, IFFO2, IFIH1, IFITM1, IFNGR1, IFT38, IFT88, IGDCC3, IGF2BP1, IGF2BP2, IGFBP1, IGSF1, IGSF23, IHH, IKBKG, IL11RA, IL13RA1,
IL17B, IL17F, IL17RB, IL17RE, IL1R1, IL20RB, IL27, IL32, IL7, IMMT, IMP3, IMPA2, INCA1, INF2, ING1, INHA, INHBC, INHBE, INPP5A, INPP5D, INSIG2, INSR, INTS12, INTS4, INTS7,
INTS9, INVS, IPMK, IQCN, IQGAP2, IRF2, IRF2BP2, IRF2BPL, IRS1, ISCA1, ISCA2, ISG20, ISOC1, ISOC2, IST1, ITGA1, ITGA6, ITGB1BP2, ITIH1, ITIH2, ITIH3, ITPKA, ITPKC, IYD, JAK3,
JKAMP, JMJD4, JUNB, JUND, JUP, KANK4, KAT6A, KATNAL1, KATNB1, KAZALD1, KCTD6, KCTD7, KDM1A, KDSR, KIAA2013, KIF13A, KIF13B, KIF16B, KIF1C, KIF21A, KIF9, KISS1R, KLC4, KLF13, KLF6,
KLHDC10, KLHDC7A, KLHL14, KLHL18, KLHL25, KLHL27, KLHL28, KLHL5, KLLN, KMT5A, KNL1, KPNA2, KPNA7, KRABD4, KRTAP10-12, KRTAP10-4, KRTAP10-6, KRTAP5-7, KYAT1, KYAT3, KYNU, LAD1, LAMA5, LAMB2, LAMP1,
LAPTM4A, LARP1, LARS2, LASP1, LATS2, LBX2, LCAT, LCK, LDHA, LDLR, LEAP2, LENG9, LGALS2, LGR5, LIF, LIME1, LIMK2, LIMS1, LIN37, LIN52, LIN54, LIN7A, LINC00112, LINC00239, LINC00242,
LINC00304, LINC00313, LINC00479, LINC00525, LINC00526, LINC00955, LINS1, LMNB1, LMTK1, LNPEP, LOXHD1, LPCAT3, LPIN2, LPIN3, LRIG2, LRIG3, LRP1, LRP10, LRP11, LRP4, LRRC1, LRRC14, LRRC40, LRRC61, LRRC75B,
LRRC8A, LRRC8D, LSM14A, LSM14B, LSM3, LSM4, LTB4R2, LTBP3, LTBR, LTC4S, LTV1, LUC7L2, LY75, LY75-CD302, LYL1, LYN, LYPLA1, LYRM4, LYZ, LZIC, MACC1, MACF1, MACROH2A1, MAF, MAF1,
MAFG, MAFK, MAGI1, MAGI2, MAGI2-AS3, MAMSTR, MAN1A1, MAN2C1, MANBAL, MANEA, MAOB, MAP3K1, MAP3K11, MAP4K2, MAP4K3, MAPK13, MAPK14, MAPK6, MAPKAPK3, MARCHF5, MARCHF7, MARCHF9, MARCKS, MARF1, MARVELD2,
MASP1, MASP2, MAT1A, MAT2A, MBLAC1, MBTPS1, MC1R, MCHR1, MCRIP1, MCUR1, MDM2, MED13L, MED20, MED23, MEP1A, MEPCE, MET, METAP1D, METTL21A, METTL8, METTL9, MEX3A, MFN2, MFSD8, MGAT1,
MGAT2, MGMT, MGST2, MIA2, MICAL1, MIDN, MIEF1, MIGA2, MILIP, MINDY1, MIR1-1, MIR101-2, MIR1180, MIR1224, MIR1227, MIR1236, MIR1250, MIR135B, MIR146B, MIR1538, MIR1915, MIR192, MIR194-2, MIR22, MIR22HG,
MIR26B, MIR30C1, MIR3128, MIR3131, MIR3142, MIR3148, MIR3175, MIR3176, MIR3188, MIR3189, MIR3193, MIR3615, MIR3616, MIR3622A, MIR3622B, MIR3692, MIR375, MIR3939, MIR4310, MIR4317, MIR4320, MIR4429, MIR4437, MIR4453, MIR4453HG,
MIR4492, MIR4519, MIR4522, MIR4530, MIR4651, MIR4655, MIR4664, MIR4673, MIR4687, MIR4692, MIR4711, MIR4729, MIR4734, MIR4756, MIR4761, MIR484, MIR549A, MIR600, MIR618, MIR629, MIR641, MIR7-3, MIR7-3HG, MIXL1, MKRN1,
MLF2, MLLT10, MLX, MLXIPL, MMACHC, MMADHC, MMEL1, MMP15, MMP20, MNAT1, MOCOS, MOGAT2, MOGAT3, MOGS, MOK, MON1A, MORF4L1, MORN1, MPC2, MPND, MROCKI, MRPL2, MRPL20, MRPL23-AS1, MRPL28,
MRPL37, MRPL38, MRPL4, MRPL40, MRPL46, MRPL55, MRPS11, MRPS16, MRPS24, MRPS26, MRPS31, MRPS5, MSH3, MSL2, MSLN, MSMO1, MSRB1, MSRB2, MST1, MST1P2, MTA1, MTARC1, MTCH1, MTFR1, MTFR1L,
MTFR2, MTHFR, MTHFS, MTIF2, MTM1, MTMR10, MTMR4, MTRF1L, MTUS1, MYADM, MYH7, MYH7B, MYL12B, MYL9, MYLK-AS1, MYO1A, MYO1E, MYO5B, MYORG, MZB1, N4BP2, N4BP2L1, NAA35, NAALADL1, NAB1,
NAB2, NADK, NADK2, NAGPA, NANS, NAP1L4, NAT8, NBL1, NBR2, NCOA2, NCOA4, NDC1, NDE1, NDRG1, NDRG2, NDUFA10, NDUFA6, NDUFAB1, NDUFB10, NDUFS1, NDUFS5, NDUFS6, NDUFS7, NEAT1, NECAB3,
NEDD8, NEDD8-MDP1, NEK11, NEK2, NEK6, NELFB, NEMP2, NEU1, NEU4, NEURL2, NFAT5, NFATC2, NFATC3, NFE2L1, NFE2L2, NFKBIA, NGEF, NGRN, NHEJ1, NHERF1, NHP2, NHSL3, NIBAN1, NID1, NINJ1,
NINL, NIPAL1, NIPAL2, NIPSNAP1, NIPSNAP2, NKAP, NKD1, NKX3-1, NLRC4, NLRP14, NME1, NME1-NME2, NMNAT1, NMRAL2P, NOC3L, NODAL, NOL9, NOP2, NOVA1, NPC1, NPC2, NPM2, NPPA-AS1, NPTN, NPTXR,
NQO2, NR0B2, NR1D1, NR1H3, NR1I3, NR2F1, NR2F6, NRARP, NRBF2, NRSN2, NSFL1C, NSL1, NSMCE1, NSUN5, NTMT1, NTN3, NUDCD1, NUDT14, NUDT16, NUDT18, NUDT6, NUDT7, NUDT8, NUFIP1, NUP153,
NUP210, NXPH1, OAS1, OBI1, OBSL1, OCIAD2, ODAD3, ODC1, OGFOD2, OGFR, OGG1, OIT3, OPA3, OPRL1, OR2F1, OR6A2, ORAI1, ORC2, ORM1, ORM2, ORMDL1, ORMDL3, OSGIN1, OTOP2, OTUD4,
OTULIN, OXT, P2RX7, P2RY11, P2RY2, P3H4, P4HB, PA2G4P4, PAAF1, PABPC4, PABPN1, PACSIN3, PAEP, PAFAH2, PAICS, PAIP1, PAK4, PALB2, PALM3, PAM16, PANK1, PANK2, PAOX, PAQR4, PAQR7,
PARL, PARP2, PARP3, PARP4, PART1, PATZ1, PCBD2, PCGF2, PCGF5, PCIF1, PCK1, PCK2, PCLO, PCNA, PCNX3, PCSK1N, PCSK9, PCYT1B, PCYT2, PDE4D, PDE7A, PDGFB, PDGFC, PDK2, PDLIM2,
PDS5A, PDSS1, PDXP, PDZK1, PEF1, PELO, PEPD, PERP, PET117, PEX10, PEX11G, PEX13, PFDN4, PFKFB1, PFKFB4, PFKM, PGAP1, PGAP3, PGC, PGLYRP2, PGPEP1, PHACTR4, PHETA1, PHF1, PHF10,
PHF12, PHF14, PHF2, PHF20L1, PHF7, PHF8, PHKA2, PHLDA1, PHRF1, PHTF1, PHYH, PHYHD1, PIGY, PIK3R2, PIKFYVE, PIM1, PIN4, PINK1, PIP4K2B, PIPOX, PJA2, PKIG, PKLR, PKMYT1, PKP2,
PKP3, PKP4, PLA2G12B, PLA2G2A, PLAGL2, PLCG1, PLEKHA3, PLEKHA7, PLEKHG2, PLEKHG6, PLEKHH3, PLEKHJ1, PLGLA, PLIN1, PLK3, PLOD2, PLSCR1, PLXDC1, PLXNB1, PLXNC1, PMS1, PMVK, PNPLA3, PNPO, POC1A,
POFUT1, POFUT3, POLD4, POLDIP2, POLDIP3, POLR1H, POLR2A, POLR2H, POLR3A, POLR3E, POLRMT, POM121, PON2, PON3, POR, POT1, PPA2, PPARD, PPAT, PPID, PPIH, PPIL2, PPL, PPM1D, PPP1R15B,
PPP1R27, PPP1R3D, PPP1R3E, PPP1R9B, PPP4R3A, PPP4R3B, PPRC1, PPTC7, PRAP1, PRDM10, PRDM10-DT, PRDX2, PRDX3, PRDX6, PRELID2, PRICKLE4, PRKACA, PRKCD, PRKCSH, PRLR, PRM1, PROC, PRODH2, PROS1, PROX1,
PROZ, PRPF40A, PRR13, PRRC1, PRRG4, PRUNE1, PRXL2A, PSMA3, PSMA5, PSMB1, PSMB3, PSME2, PTBP1, PTEN, PTGDR2, PTGR1, PTGR2, PTK2B, PTMS, PTP4A2, PTP4A3, PTPA, PTPN18, PTPN23, PTPN4,
PTPN9, PTPRG, PTPRH, PTPRK, PTRH1, PTRH2, PTS, PTTG2, PUS1, PUS10, PUSL1, PVALEF, PWP1, PXMP4, PYGL, PYROXD1, QPRT, QRICH1, QSOX2, RAB17, RAB1A, RAB30, RAB32, RAB42, RAB43,
RAB5A, RABEPK, RABGAP1L, RABGEF1, RABGGTB, RABL2B, RAD17, RAD18, RAD50, RAD51, RAD54L, RAD54L2, RAD9A, RALGPS2, RANBP1, RANBP10, RAP1GAP, RAPGEF1, RAPGEF5, RAPSN, RASSF10, RASSF4, RASSF5, RASSF9, RAVER1,
RBBP4, RBBP9, RBFOX2, RBKS, RBM25, RBM33, RBM42, RBM6, RBMS1, RBMXL1, RBP4, RBP5, RCAN1, RCE1, RDH14, RDH5, RDX, RECQL4, REEP3, REEP6, REL, REL-DT, RELA, REP15, REPIN1,
RER1, RETREG2, REXO4, RFC2, RFFL, RFK, RFLNB, RFPL2, RFX7, RGN, RGR, RGS19, RHOB, RHOBTB2, RILPL2, RIN2, RIN3, RINL, RIPK4, RIPPLY1, RMND1, RMRP, RNASE2, RNASE8, RNASEH1,
RNASEH1-DT, RND1, RNF114, RNF123, RNF125, RNF126, RNF128, RNF130, RNF149, RNF169, RNF19B, RNF208, RNF217-AS1, RNF31, RNF38, RNF43, RNF5P1, RNPEP, RNU11, RNU12, RNU4ATAC, ROCK2, RPGRIP1L, RPL18, RPL27,
RPL34, RPL35, RPL36AL, RPP40, RPPH1, RPRD1B, RPS11, RPS15, RPS3A, RRAGA, RRAGD, RRBP1, RREB1, RRM2, RRP7A, RRP9, RSAD1, RSPH14, RSPRY1, RTKN, RUFY1, RUFY2, RUNX1-IT1, RWDD1, RWDD3,
RXRA, RYBP, S100A1, SACK1D, SACK1H, SAMD14, SAMD4A, SAMHD1, SANBR, SAP30L, SAP30L-AS1, SARDH, SARM1, SASH1, SASS6, SAT2, SBNO2, SCAF11, SCAF4, SCAND1, SCAND3, SCAP, SCARA3, SCARA5, SCARNA27,
SCD, SCNN1D, SCO2, SCRIB, SCT, SDC1, SDCBP2, SDHAF1, SDR39U1, SDSL, SEC14L4, SEC16B, SEC23A, SEC24C, SEC31A, SECISBP2, SECTM1, SEH1L, SELENBP1, SELENOI, SELENOP, SEMA4C, SEMA4G, SEMA6C, SENP1,
SENP3, SENP3-EIF4A1, SEPSECS, SEPTIN10, SEPTIN9, SERPINA1, SERPINA10, SERPINA11, SERPINA5, SERPINA7, SERPINB1, SERPINB9, SERPINB9P1, SERPINC1, SERPIND1, SERPINE1, SERPINF1, SERPINF2, SERTAD2, SESN1, SESTD1, SETBP1, SETX, SF3A2, SF3B2,
SFRP1, SFRP4, SFXN1, SFXN5, SGK3, SH2B1, SH2D5, SH3BGRL2, SH3BP2, SH3GLB1, SH3PXD2A, SHARPIN, SHC1, SHF, SHH, SHPK, SHPRH, SIAH2, SIK3, SIRT5, SIVA1, SKIL, SLC10A5, SLC11A2, SLC12A4,
SLC13A5, SLC16A3, SLC16A5, SLC17A1, SLC17A2, SLC17A5, SLC19A2, SLC20A1, SLC20A2, SLC22A10, SLC22A25, SLC22A3, SLC22A31, SLC22A7, SLC22A9, SLC23A1, SLC25A1, SLC25A10, SLC25A13, SLC25A16, SLC25A20, SLC25A28, SLC25A33, SLC25A42, SLC25A45,
SLC25A5, SLC25A5-AS1, SLC25A6, SLC26A1, SLC27A5, SLC28A1, SLC29A3, SLC2A4RG, SLC2A6, SLC2A8, SLC30A1, SLC30A4, SLC31A1, SLC33A2, SLC34A3, SLC35B2, SLC35D1, SLC35D2, SLC36A1, SLC38A10, SLC38A3, SLC38A5, SLC39A14, SLC39A4, SLC39A5,
SLC39A6, SLC3A1, SLC40A1, SLC45A4, SLC46A1, SLC47A1, SLC5A11, SLC5A9, SLC67A1-AS, SLC6A12, SLC7A5, SLC7A5P1, SLC7A5P2, SLC7A6, SLC7A9, SLC9B2, SLCO2A1, SLCO4C1, SLURP1, SLX9, SMAGP, SMARCD2, SMCHD1, SMG5, SMG7,
SMG7-AS1, SMIM11, SMOC1, SMPDL3A, SMTN, SMYD5, SNAI3, SNAP47, SNAPC2, SNHG5, SNHG7, SNHG8, SNORA24, SNORA31, SNORA41, SNORA55, SNORA70, SNORD12C, SNORD17, SNORD35B, SNORD45A, SNORD45C, SNORD48, SNORD50B, SNORD51,
SNORD52, SNORD60, SNRPA, SNRPB, SNRPD1, SNUPN, SNX14, SNX17, SNX24, SNX29, SNX5, SNX7, SNX8, SOAT2, SOCS1, SOCS5, SOD2, SOS1, SOWAHC, SOWAHD, SOX12, SOX13, SP3, SP5, SPAG16,
SPATA18, SPATA2, SPATA2L, SPATS2L, SPCS1, SPCS3, SPHK1, SPHK2, SPIRE2, SPPL2A, SPPL3, SPR, SPRED2, SPRY1, SRF, SRP54, SRPK1, SRRD, SRSF11, SRSF4, SRSF5, SSBP4, SSC4D, SSR1, SSTR1,
SSTR3, ST3GAL6, STARD5, STARD7, STAT1, STAT5B, STC2, STEAP2, STIM1, STK11, STK11IP, STK24, STK4, STK40, STN1, STRADB, STX16, STX16-NPEPL1, STX4, STXBP6, SUCLA2, SULT1A2, SULT1C2, SULT2A1, SUMF1,
SUN2, SUOX, SUPT3H, SUPV3L1, SURF4, SUSD2, SVIL, SWI5, SYN3, SYNCRIP, SYNGR2, SYNGR4, SYNJ2, TACO1, TACR2, TADA1, TAF1D, TAF4, TAF9, TAOK3, TAS1R1, TAS2R60, TATDN3, TBC1D10B, TBC1D2,
TBC1D31, TBC1D8B, TBL1X, TBP, TBX10, TBX4, TBXAS1, TCAF1, TCAP, TCEA3, TCF12, TCF7L2, TCIRG1, TCOF1, TDP2, TEAD3, TEAD4, TECPR1, TEFM, TEN1, TEN1-CDK3, TENT4B, TF, TFAP4, TFDP1,
TFDP2, TFR2, TGFA, TGFBR2, TGIF2, THAP4, THBS1, THNSL1, THPO, TIA1, TIGD2, TIMCC, TIMM13, TIMMDC1, TINAGL1, TIPARP, TIPARP-AS1, TIPE1, TJP2, TK1, TKFC, TLE1, TM4SF5, TM6SF2, TMBIM1,
TMCO1, TMCO2, TMCO6, TMEM106B, TMEM115, TMEM120A, TMEM127, TMEM135, TMEM139, TMEM140, TMEM143, TMEM14A, TMEM14B, TMEM14C, TMEM150A, TMEM167B, TMEM177, TMEM181, TMEM198, TMEM198B, TMEM202, TMEM242, TMEM37, TMEM51, TMEM59L,
TMEM72-AS1, TMEM79, TMEM82, TMEM86B, TMEM87A, TMEM94, TMT1B, TNFAIP3, TNFRSF10B, TNNC2, TNP2, TNS3, TOB2, TOGARAM1, TOMM20L, TOMM40, TOP1MT, TP53I3, TP53INP2, TPD52L2, TPRG1L, TPRN, TPT1, TPX2, TRAF4,
TRAK2, TRAPPC10, TRAPPC12, TRDMT1, TREH, TREML1, TRIB1, TRIL, TRIM14, TRIM15, TRIM35, TRIM44, TRIM47, TRIM71, TRIM8, TRIP12, TRIP13, TRMT13, TRMT2A, TRNP1, TRUB1, TSEN54, TSLIG1, TSLIG3B, TSN,
TSNAXIP1, TSPO2, TSPYL4, TTC16, TTC23L, TTC31, TTC38, TTI1, TTI2, TTLL9, TTR, TTYH3, TUBB4B, TUBGCP3, TWF2, TXLNA, TXNDC11, TXNDC5, TXNIP, TYMP, TYMS, U2SURP, UAP1, UBA6, UBA6-DT,
UBC, UBE2G2, UBE2I, UBE2K, UBE2Q2P1, UBE2R2, UBE2V2, UBN2, UBR4, UCK1, UCKL1, UFL1, UGDH, UGGT2, UGT2A3, UGT2B4, UGT2B7, UHRF1, UMPS, UNC5B, UNC5CL, UNC93A, UPP1, UQCR11, URGCP-MRPS24,
UROC1, USH1C, USH1G, USP10, USP18, USP3, USP31, USP34, USP35, USP36, USP37, USP40, USP42, USP49, USP7, USP8, USPL1, UTP14C, UTS2B, VAMP5, VANGL1, VASN, VAV2, VCP, VCPIP1,
VEGFA, VEGFD, VIL1, VMA12, VMO1, VMP1, VNN3P, VOPP1, VPS28, VPS37C, VPS37D, VPS54, VSNL1, VTA1, VTN, VWCE, WAPL, WASH2P, WASL, WDFY2, WDFY3, WDFY3-AS2, WDR1, WDR12, WDR27,
WDR43, WDR45, WDR81, WDR88, WDR90, WEE1, WFDC3, WFIKKN1, WNK4, WNT9B, WRNIP1, WSB1, WT1, WT1-AS, WTAP, WWOX, XPC, XRN2, XTBD1, XYLB, YAP1, YEATS4, YIF1A, YJU2B, YTHDC2,
YWHAEP7, YWHAQ, YY1, ZBED11, ZBED4, ZBTB2, ZBTB21, ZBTB4, ZBTB40, ZBTB42, ZBTB5, ZBTB7B, ZC3H12D, ZC3H18, ZC3H6, ZCCHC14, ZCCHC3, ZCCHC4, ZCWPW1, ZDHHC20, ZDHHC4, ZFAND2B, ZFAND4, ZFAND6, ZFAS1,
ZFP14, ZFP36L2, ZFP37, ZFR, ZFYVE27, ZGPAT, ZHX1, ZHX2, ZKSCAN1, ZKSCAN2, ZMYND8, ZNF101, ZNF146, ZNF174, ZNF181, ZNF184, ZNF214, ZNF219, ZNF224, ZNF230, ZNF234, ZNF24, ZNF276, ZNF282, ZNF3,
ZNF319, ZNF341, ZNF343, ZNF362, ZNF367, ZNF384, ZNF398, ZNF408, ZNF425, ZNF441, ZNF443, ZNF444, ZNF468, ZNF487, ZNF512B, ZNF516, ZNF548, ZNF556, ZNF564, ZNF565, ZNF567, ZNF57, ZNF600, ZNF664, ZNF670,
ZNF670-ZNF695, ZNF682, ZNF696, ZNF710, ZNF747, ZNF76, ZNF764, ZNF770, ZNF787, ZNF799, ZNF813, ZNF816, ZNF816-ZNF321P, ZNF827, ZNF837, ZNF839, ZNF862, ZNFX1, ZNRF1, ZSCAN32, ZSWIM1, ZSWIM8

Experiment (factor, cell type, genome): HNF4A HEPG2 HG19
